# gamma-tubulin binding

Organism: Caenorhabditis elegans
Source: Gene Ontology annotations
Aspect: molecular function
Evidence codes: IBA biological aspect of ancestor; IEA electronic annotation

Binding to the microtubule constituent protein gamma-tubulin.

Genes annotated directly (3):
- blos-2 (Biogenesis of lysosome-related organelles complex 1 subunit 2): enables, IBA
- gip-1 (Gamma tubulin complex component protein N-terminal domain-containing protein;Gamma-tubulin complex component): enables, IEA; IBA
- Y73B6BL.289 (Biogenesis of lysosome-related organelles complex 1 subunit 2): enables, IBA

Identifier: GO:0043015
Synonyms: gamma tubulin binding
Parent terms: is a tubulin binding
